Carperitide
Homo sapiens, DSigDB

Evidence: text mining of abstracts

Genes named with it (10):
- AGT (angiotensinogen): PMID 23044624, 20155476, 21738823, 20374261, 20980790, 21106870
- AURKB (aurora kinase B): PMID 22123370, 20553491, 24710739, 20559781, 21281454, 24872083
- AVSD1 (atrioventricular septal defect 1): PMID 20665673, 19966502, 20188535, 24354596, 23799547
- CASP3 (caspase 3): PMID 20307544, 20307544, 21593430, 20730477, 25020748, 20716846
- CSF2RA (colony stimulating factor 2 receptor subunit alpha): PMID 19941036, 19828462, 20553491, 21815745, 21815745, 20206222
- HESX1 (HESX homeobox 1): PMID 23612149, 21851876, 23479262, 23261560, 24356270, 22792196
- MAPK3 (mitogen-activated protein kinase 3): PMID 20138887, 22157761, 20660739, 24067190, 24067190, 21244855
- MYH7 (myosin heavy chain 7): PMID 20209123, 20374261, 23771945, 20716846, 20359598
- NKX2-6 (NK2 homeobox 6): PMID 24817716, 22849347, 21177173, 21930795, 20665673, 24354596
- TNF (tumor necrosis factor): PMID 22989630, 23251786, 20660739, 24354596, 24354596
